# T cells, Ear

Organism: Mus musculus
Source: singleCellBase
Tissue: Ear

Markers, PMID 32351546 (2):
Cd3d Ptprcap

Subtypes: T-cell
Papers: Single-Cell Transcriptomes Reveal a Complex Cellular Landscapein the Middle Ear and Differential Capacities for Acute Responseto Infection
